Organism: Homo sapiens
Source: Harmonizome dataset HPO Gene-Disease Associations
Set type: phenotype
Association: gene-phenotype associations by mapping disease genes to disease phenotypes
Measurement: association by data aggregation

Genes (137):
APOE, IL10, MT-TK, KCNJ1, ARHGDIA, BSCL2, C3, FAH, ACE, MT-TS1, C1QB, CFHR5, VPS33B, NPHP4, APOL1, FERMT1, PRKCD, MYO1E, WAS, TLR4, CEP290, G6PC1, SFTPC, MT-TF, LMNA,
PLCE1, IQCB1, GBE1, VIPAS39, SMARCAL1, NPHS1, MT-ND5, MT-TS2, COQ2, COL4A3, XPNPEP3, GLA, NOD2, PTPN22, DGKE, HNF1B, WIPF1, ACSL4, TRPC6, ITGA3, INVS, MT-TQ, CD2AP, HLA-B, AGPAT2,
LPIN2, SCARB2, AGT, LMNB2, EPG5, NPHP1, GATA3, NPHS2, GLIS2, MT-ND1, BCS1L, SLC37A4, C1QA, ETFA, SDCCAG8, MT-CO1, STAT4, AMMECR1, OCRL, ANTXR1, WDR19, ALDOB, WT1, C1QC, ETFDH,
CPT1A, RRM2B, SLC34A1, PTPRO, CTNS, FOXC2, MUC1, MT-CO2, ALG8, PGM3, ALMS1, ACP5, ELP1, UMOD, LMX1B, ACTN4, SLC12A1, COQ6, MMUT, MRPS22, MT-TH, CA2, CFI, MT-ND6, IL12RB2,
CEP83, INF2, MEFV, MT-CO3, NPHP3, COL4A5, PRTN3, CAV1, C4A, KCNE5, CFH, AGTR1, DNASE1L3, LAMB2, CTLA4, PKHD1, BSND, MT-TL1, IL23R, FN1, CLCN5, LRP2, IFT122, HLA-DPB1, MT-TE,
COL4A4, COG6, TMEM67, PAX2, REN, CEP164, ETFB, FOS, ADA, MT-TW, PMM2, MT-ND4

Gene list: abnormality of the nephron
A structural anomaly of the nephron. (Human Phenotype Ontology, HP_0012575)
Link: http://compbio.charite.de/hpoweb/showterm?id=HP:0012575
